Relations of Homo sapiens CYB561 in curated interaction databases, through Pathway Commons

CYB561 interacts with ANKRD46 (IntAct/BioGRID) [PMID 32296183]; AQP6 (IntAct/BioGRID) [PMID 32296183]; BEST2 (IntAct/BioGRID) [PMID 32296183]; BET1 (IntAct/BioGRID) [PMID 32296183]; BIK (IntAct/BioGRID) [PMID 32296183]; BNIP1 (IntAct/BioGRID) [PMID 32296183]; CD79A (IntAct/BioGRID) [PMID 32296183]; CDIPT (IntAct/BioGRID) [PMID 32296183]; CLDN9 (IntAct/BioGRID) [PMID 32296183]; CMTM2 (IntAct/BioGRID) [PMID 32296183]; CREB3 (IntAct/BioGRID) [PMID 21516116]; DARS2 (IntAct/BioGRID) [PMID 32296183]; EBP (IntAct/BioGRID) [PMID 32296183]; EDA (IntAct/BioGRID) [PMID 25416956, 32296183]; EFNA5 (IntAct/BioGRID) [PMID 32296183]; EHHADH (IntAct/BioGRID) [PMID 32296183]; ERG28 (IntAct/BioGRID) [PMID 32296183]; ERGIC3 (IntAct/BioGRID) [PMID 32296183]; FKBP8 (IntAct/BioGRID) [PMID 32296183]; GGT7 (IntAct/BioGRID) [PMID 32296183]; GIMAP5 (IntAct/BioGRID) [PMID 32296183]; GOSR2 (IntAct/BioGRID) [PMID 32296183]; GPR152 (IntAct/BioGRID) [PMID 32296183]; GPX4 (BioGRID) [PMID 33961781]; GPX8 (IntAct/BioGRID) [PMID 32296183].
CYB561 interacts with HMOX1 (IntAct/BioGRID) [PMID 32296183]; LHFPL5 (IntAct/BioGRID) [PMID 32296183]; LMNA (BioGRID) [PMID 24623722]; LPAR3 (IntAct/BioGRID) [PMID 32296183]; OPRM1 (IntAct/BioGRID) [PMID 32296183]; ORMDL2 (IntAct/BioGRID) [PMID 32296183]; PLP2 (IntAct/BioGRID) [PMID 32296183]; PTPRA (IntAct/BioGRID) [PMID 28514442, 33961781]; REEP6 (IntAct/BioGRID) [PMID 32296183]; RNF5 (IntAct/BioGRID) [PMID 25416956]; SCD (IntAct/BioGRID) [PMID 32296183]; SEC22A (IntAct/BioGRID) [PMID 32296183]; SERP2 (IntAct/BioGRID) [PMID 32296183]; SLC19A3 (IntAct/BioGRID) [PMID 32296183]; SLC35C2 (IntAct/BioGRID) [PMID 32296183]; SLC38A7 (IntAct/BioGRID) [PMID 32296183]; SLC39A1 (IntAct/BioGRID) [PMID 32296183]; SLC39A2 (IntAct/BioGRID) [PMID 32296183]; SMIM1 (IntAct/BioGRID) [PMID 32296183]; SSMEM1 (IntAct/BioGRID) [PMID 32296183]; STX3 (IntAct/BioGRID) [PMID 32296183]; SYNJ2BP (IntAct/BioGRID) [PMID 32296183]; TM4SF18 (IntAct/BioGRID) [PMID 32296183]; TMEM11 (IntAct/BioGRID) [PMID 32296183]; TMEM128 (IntAct/BioGRID) [PMID 32296183].
CYB561 interacts with TMEM14B (IntAct/BioGRID) [PMID 32296183]; TMEM179B (IntAct/BioGRID) [PMID 32296183]; TMEM242 (IntAct/BioGRID) [PMID 32296183]; TMEM65 (IntAct/BioGRID) [PMID 32296183]; TMPPE (IntAct/BioGRID) [PMID 32296183]; TREX1 (IntAct/BioGRID) [PMID 32296183]; TRIM25 (BioGRID) [PMID 29117863]; TSNARE1 (IntAct/BioGRID) [PMID 32296183]; TUBA8 (BioGRID) [PMID 32296183]; UBE2J1 (IntAct/BioGRID) [PMID 32296183]; VAPA (IntAct/BioGRID) [PMID 32296183]; VAPB (IntAct/BioGRID) [PMID 32296183]; ZDHHC7 (IntAct/BioGRID) [PMID 32296183].